Organism: Homo sapiens
Source: ChEA3 tissue library, lung
Content: genes co-expressed with the factor in samples of this tissue

Co-expressed genes (300):
SCAF1, ZNF787, SLC2A4RG, PCNX3, FBXL19, MGAT4B, CNOT3, TMEM184B, ZNF768, HSF1, KLF16, GIPC1, TRAF7, SCRIB, SLC25A10, REPIN1, U2AF2, SOX12, GJD3, ZNF598, UBALD1, PRR12, PPP6R1, FBRS, AKT1S1,
NELFB, HNRNPUL2-BSCL2, C8orf82, NAT14, MBOAT7, ISOC2, RABL6, ZNF628, TMEM250, ESRRA, TOR4A, NR2F6, FBRSL1, ZBTB12, BCL9L, CHPF, ATXN2L, RPUSD1, BAG6, ABHD16B, AGRN, AXIN1, CAPN15, DLST, CTXN1,
PANX2, MICALL1, PKN1, KLC2, GNB2, TPRN, CIZ1, DVL1, CENPB, ANAPC2, RAB35, PLCB3, ZNF282, ZNF358, ZNF777, BTBD2, NACC1, MYPOP, AP2A1, TRMT61A, SACK1H, CPTP, MEN1, MLST8, DBNDD1,
NLGN2, WNT7B, VGLL1, PRPF19, FAM234A, LASP1, SSH3, LMTK3, ZNF205, EPN1, MEX3D, RNF44, SART1, MED25, PIK3R2, AP3D1, TMEM238, CAPN1, RAI1, TMEM54, KRT7, PPP1R14B, VARS1, WIZ, ZNF444,
DAGLA, PABPC4, POLRMT, PTMS, LSM14B, FZD2, TBC1D10B, BOP1, CHERP, IRAK1, NHSL3, SPINDOC, GMEB2, MAZ, CORO1B, FIZ1, CDC42EP1, SLC52A2, SF3A2, DDX54, CLUH, SETD1A, CANT1, ZNF784, SLC4A2,
RNF40, CDC42BPB, RAVER1, CTDNEP1, TELO2, FAAP100, BCAN, PTPA, CARM1, INTS1, PPP1R16A, RPS6KA4, KLK6, STRN4, SLC29A2, PCGF2, SCYL1, LEMD2, PRRC2A, ACTN4, ABTB2, MROH6, EMD, ATXN7L3, ECI1,
RFNG, TTLL12, TRIM28, SENP3, MEGF8, PELP1, GANAB, AP1S1, ATAD3A, DAG1, MLF2, TPD52L2, PAK4, NPDC1, FAM131C, PIEZO1, FSCN1, PTBP1, TAF6L, RPL28, SLC33A2, TNNT1, SYMPK, PES1, USP5,
SLC25A22, RANGAP1, ARHGDIA, PYCR1, TSC22D4, SAMD1, TSPAN17, TKT, CHMP4B, PRR22, ZNF512B, SRMS, CLPTM1, ZC3H18, TMUB1, GLI4, CIC, SBF1, MAP3K10, RHBDL1, TSSK5P, THEM6, RECQL4, PKP3, RNF26,
TTYH3, GPC1, FSCN2, RPL8, MRPL12, DUS1L, SIX5, CDKN2A, ZNF653, MACROD1, RNF224, MISP, GSK3A, TBL3, LONP1, LARP1, SLC6A9, PPP1R26, LRRC45, CPSF1, INHBB, ZDHHC8, CLCN7, REXO1, ARHGAP39,
ZMYND19, HCFC1, RBBP8NL, UBQLN4, EEF1A2, MTA1, GLIS2, TSEN34, G6PD, GPAA1, HGS, NCOR2, RAB15, KIFC2, SLC38A10, SH3GLB2, GCN1, MARK2, GPS1, LAMA5, ZNF488, HIRA, DYNC2I2, SIRT6, TCF3,
LTBP3, SAMD4B, SMARCB1, EIF5A, ANKRD52, ALYREF, ZFPM1, ANKS6, SLC1A5, JUP, COASY, CEP170B, RP5-878I13.2, POLD1, HMGA1, XAB2, TSR3, GIT1, FBXO41, RP11-989E6.13, CNOT12, AHCY, CHMP1A, EVI5L, LRRC20,
SDF4, PPP2R1A, LSR, FGFRL1, IER5L, NKX6-1, PRR15, DHCR7, LLGL1, ARFGAP1, SNRNP200, ERF, EIF4G1, IQSEC2, NIPSNAP1, QSOX2, SREBF2, ATIC, YKT6, SMIM45, BAIAP2L2, PLEC, CDR2L, UPF1, HSPBP1

Transcription factor: ZNF865 (zinc finger protein 865)
